Mephenytoin
Homo sapiens, Harmonizome dataset DrugBank Drug Targets

Link: http://www.drugbank.ca/drugs/DB00532
Set type: drug
Association: protein-drug associations by manual literature curation
Measurement: association by literature curation

Genes (7):
CYP1A2 CYP2B6 CYP2C19 CYP2C8 CYP2C9 CYP2D6 SCN5A
